Organism: Mus musculus
Source: MSigDB 2026.2.Mm, BioCarta pathways

Members (25):
- Shc1 (src homology 2 domain-containing transforming protein C1)
- Gnaq (guanine nucleotide binding protein, alpha q polypeptide)
- Pak1 (p21 (RAC1) activated kinase 1)
- Jun (Jun proto-oncogene, AP-1 transcription factor subunit)
- Mapk1 (mitogen-activated protein kinase 1)
- Mapk8 (mitogen-activated protein kinase 8)
- Grb2 (growth factor receptor bound protein 2)
- Map2k1 (mitogen-activated protein kinase kinase 1)
- Map3k1 (mitogen-activated protein kinase kinase kinase 1)
- Map2k2 (mitogen-activated protein kinase kinase 2)
- Mapk14 (mitogen-activated protein kinase 14)
- Raf1 (Raf1 proto-oncogene, serine/threonine kinase)
- Map2k4 (mitogen-activated protein kinase kinase 4)
- Bcar1 (breast cancer anti-estrogen resistance 1)
- Sos1 (SOS Ras/Rac guanine nucleotide exchange factor 1)
- Prkcb (protein kinase C, beta)
- Plcg1 (phospholipase C, gamma 1)
- Hras (Hras proto-oncogene, GTPase)
- Ptk2b (PTK2 protein tyrosine kinase 2 beta)
- Map2k3 (mitogen-activated protein kinase kinase 3)
- Calm1 (calmodulin 1)
- Prkca (protein kinase C, alpha)
- Crkl (Crk like proto-oncogene, adaptor protein)
- Calm3 (calmodulin 3)
- Mapk3 (mitogen-activated protein kinase 3)

Gene list: BIOCARTA_PYK2_PATHWAY
Links between Pyk2 and Map Kinases. This diagram is a compilation of Pyk2 effort cascades. In specific cell types the receptor and effoectors will vary. Binding of a transmembrane receptor triggers the activation of Ca2+ signaling and PKC. The signal is then transmitted to Pyk2 and further to the small G protein Rac1. In turn, Rac1 initiatates the JNK cascade, starting with PAK follwed by MEKK1, SEK1, and JNK. JNK activation causes induction of c-Jun gene binding. Pyk2 stimulation has also been shown to activate MKK3 leading to activation of p38. The other major mitogen activated kinase cascade for ERK1/2 is stimulated via RAS, RAF and MEKK1/2.
